# GOBP_POSITIVE_REGULATION_OF_TRANSCRIPTION_BY_RNA_POLYMERASE_III

Organism: Homo sapiens
Source: MSigDB 2026.2.Hs, GO biological process

positive regulation of transcription by RNA polymerase III

Members (20):
AR, BAZ1B, BDP1, BRF2, CHD8, DDX21, DEK, ELL, ERCC6, ICE1, ICE2, INHBA, MTOR, MYBBP1A, MYO1C, RPTOR, SF3B1, SMARCA5, TBP, ZC3H8

Exact source: GO:0045945
